Kinase: NEK8 (NIMA related kinase 8)
Species: Homo sapiens
Database: KEA3, STRING library
Content: functional partners from STRING

Associated proteins (437):
AADAT, AAK1, ACSL3, ACSL4, ADGRV1, AFF4, AFG3L2, AHCTF1, AHI1, ALMS1, ALS2, ANKRD12, ANKRD30BL, ANKRD6, ANKS1A, ANKS3, ANKS4B, ANKS6, AP1B1, AP5Z1, AQP2, AREL1, ARL13A, ARL13B, ARL2,
ARL3, ARMC3, ATF4, ATM, ATRIP, ATXN10, AVPI1, AVPR2, B9D1, B9D2, BBS1, BBS10, BBS12, BBS2, BBS4, BBS5, BBS7, BBS9, BCAR1, BICC1, BICD2, BTF3L4, BTK, BUB1B, C2CD3,
CC2D2A, CCDC18, CCDC28B, CCNA2, CCP110, CDC25A, CDC7, CDK20, CDKN3, CEP152, CEP162, CEP164, CEP250, CEP290, CEP350, CEP41, CEP63, CEP83, CEP89, CEP97, CETN2, CHEK1, CHMP1B, CIMAP3, CMPK1,
CNKSR2, CNOT12, CNTLN, COL11A2, COQ8B, CORO1B, CPLANE1, CROCC, CSPP1, DACT3, DAW1, DCLK1, DCTN2, DCTN5, DDX6, DHRS11, DISP3, DKKL1, DNAH11, DNAH5, DNAH9, DNAI1, DNAJB4, DNAJC16, DVL1,
DVL3, DYNC2H1, E2F6, E2F7, EEA1, EFHC1, EGF, EGFR, ELP4, ETNK1, ETNK2, EVC, EVC2, EXO1, EXOC5, EXOSC10, FAN1, FANCB, FAT4, FBLL1, FBXO24, FGF2, FGF23, FLOT2, FOXJ1,
FREM2, FRZB, FUZ, FYRD1, GALK2, GLI1, GLI2, GLI3, GLIS2, GPR155, GPR161, GTF2B, GTF2H1, GTF2H3, H2AX, HDAC6, HECTD4, HERC1, HERC2, HERC3, HERC4, HIF1A, HIF1AN, HINFP, HIVEP3,
HRAS, HSD17B1, HSD17B4, HSD17B6, HSD17B8, HSF2BP, HSPA6, HYLS1, IBTK, IFT122, IFT140, IFT172, IFT20, IFT25, IFT27, IFT38, IFT43, IFT46, IFT52, IFT54, IFT56, IFT57, IFT70A, IFT70B, IFT74,
IFT80, IFT81, IFT88, IHH, INPP5E, INTS7, INVS, IPMK, IQCB1, ITPKB, ITPKC, JHY, KATNIP, KIF17, KIF19, KIF24, KIF3A, KIF3B, KIF3C, KIF7, KIFC1, KLF11, KSR1, KTI12, LAMA5,
LAMTOR3, LCA5, LGALS1, LMTK2, LRP2, MAL2, MAP2K1, MAP2K5, MAP3K12, MAP3K4, MAP7D2, MAPK1, MAPK11, MAPK12, MAPK13, MAPK14, MAPK15, MAPK1IP1L, MAPK3, MAPK4, MAPK6, MAPK7, MCHR1, MED15, MEF2A,
MKKS, MKS1, MTOR, MUC5AC, MUC5B, MX1, MYC, MYCBP2, MYO7A, NAP1L5, NEDD9, NEK1, NEK10, NEK11, NEK2, NEK3, NEK4, NEK5, NEK6, NEK7, NEK9, NIN, NKRF, NLRP8, NLRP9,
NPAP1, NPHP1, NPHP3, NPHP4, NPM1, NRF1, NUDT13, ODAD2, ODAD3, ODF2, OFD1, PACS1, PAN2, PANK3, PANK4, PATJ, PCDHB2, PCK1, PCNT, PDE6D, PFDN6, PFN2, PHAF1, PHKB, PIK3C2A,
PKD1, PKD1L1, PKD2, PKDREJ, PKHD1, PKHD1L1, PKN3, PLK1, PLK2, PLK3, PLK4, PLXNA1, PLXNA2, PLXNA3, PLXNA4, PLXNB1, PLXNB2, PLXNB3, PLXNC1, PLXND1, POC1A, POC1B, PPM1K, PPP1R1B, PPP3CC,
PPP4R1, PRKAG3, PRKD1, PRKD2, PRKD3, PROCA1, PTCH1, PTH, PTK7, PTP4A2, PTPN12, QRICH1, RAB3IP, RAB8A, RALGAPB, RAN, RARS1, RBMXL2, RBMXL3, RCBTB1, RCBTB2, RCC1, RCC1L, RCC2, RCCD1,
RECK, RFLNB, RGL2, RHO, RIMBP2, RING1, RNF13, RPGR, RPGRIP1, RPGRIP1L, RPL10, RPL10L, RPS18, RSPH14, RXRB, SAMD3, SAV1, SCLT1, SCOC, SDCCAG8, SDF2, SEPTIN2, SERGEF, SFRP4, SHC2,
SHH, SLC17A5, SLC25A6, SLC39A7, SLC60A1, SMG1, SMO, SNRPB2, SOST, SPATA7, SPRED1, SPRED2, SRI, SSTR3, STAMBP, STKLD1, SUFU, SUPT6H, TACSTD2, TAF1, TAF1L, TBC1D32, TCTN1, TCTN2, TCTN3,
TECR, TEKT1, TEX14, TMEM107, TMEM115, TMEM138, TMEM165, TMEM17, TMEM183A, TMEM216, TMEM218, TMEM231, TMEM237, TMEM67, TMEM80, TMF1, TNK1, TNK2, TP53, TPK1, TRAF4, TRIM69, TRIP6, TRPV4, TSC2,
TTBK2, TTC21B, TTC8, TTL, TUBGCP5, TULP3, TWIST2, TXNDC12, UBAP2, UBE3A, UGCG, UMOD, UNC119, UNC119B, USH1G, UTP14A, UTP14C, VANGL2, VIM, VPS25, VPS4B, VRK2, WDFY4, WDHD1, WDPCP,
WDR19, WDR35, WHRN, WNT2, WRN, XPNPEP3, ZBTB14, ZGRF1, ZNF423, ZNF592, ZNF75D, ZZEF1
